Organism: Homo sapiens
Source: miEAA, NPInter precursor

microRNAs (8):
hsa-mir-122, hsa-mir-137, hsa-mir-196a-2, hsa-mir-30c-1, hsa-mir-32, hsa-mir-492, hsa-mir-6766, hsa-mir-98

microRNA set: MAP3K1
